Organism: Xenopus tropicalis
Source: Gene Ontology annotations
Aspect: biological process
Evidence codes: IEA electronic annotation

Genes annotated directly (1):
- lss (lanosterol synthase (2,3-oxidosqualene-lanosterol cyclase)): acts upstream of or within, IEA

GO term: triterpenoid biosynthetic process
The chemical reactions and pathways resulting in the formation of triterpenoid compounds, terpenoids with six isoprene units.
Identifier: GO:0016104
Synonyms: triterpenoid anabolism; triterpenoid biosynthesis; triterpenoid formation; triterpenoid synthesis
Parent terms: is a triterpenoid metabolic process; is a terpenoid biosynthetic process
